Organism: Canis lupus familiaris
Source: Gene Ontology annotations
Aspect: biological process
Evidence codes: IBA biological aspect of ancestor; IEA electronic annotation

Genes annotated directly (6):
- BBS10 (Bardet-Biedl syndrome 10): involved in, IEA; IBA
- TMEM35A (transmembrane protein 35A): involved in, IBA; IEA
- A0A8I3PZK1: involved in, IBA; IEA
- BBS12 (Bardet-Biedl syndrome 12): involved in, IEA; IBA
- LOC611528 (protein PET100 homolog, mitochondrial): involved in, IBA
- MKKS (MKKS centrosomal shuttling protein): involved in, IBA; IEA

Genes annotated directly: involved in, IEA (8):
A0A8I3N9N4, A0A8I3PSW1, CLU, HSP90AA1, LONP1, PFDN6, PSMG2, PSMG3

GO term: chaperone-mediated protein complex assembly
The aggregation, arrangement and bonding together of a set of components to form a protein complex, mediated by chaperone molecules that do not form part of the finished complex.
Identifier: GO:0051131
Synonyms: cellular chaperone-mediated protein complex assembly; protein complex assembly, multichaperone pathway
Parent terms: is a protein-containing complex assembly
